SULT1C3 (Homo sapiens): relations recorded in curated interaction databases

SULT1C3 interacts with ATP6V1A (BioGRID) [PMID 26344197]; CAPZA1 (BioGRID) [PMID 26344197]; CSE1L (BioGRID) [PMID 26344197]; PPP1R2 (BioGRID) [PMID 26344197]; SULT1A1 (BioGRID) [PMID 33961781]; SULT1A3 (BioGRID) [PMID 33961781]; SULT1A4 (BioGRID) [PMID 33961781]; SULT2B1 (IntAct/BioGRID) [PMID 32296183]; TMOD2 (BioGRID) [PMID 26344197].